Organism: Homo sapiens
Source: Harmonizome dataset GAD Gene-Disease Associations
Association: gene-disease associations curated from genetic association studies
Measurement: genetic association by data aggregation from genome-wide association and other genetic association studies

Genes (7):
ADRB2, IL1B, GSTM1, IL1RN, IL6, GSTT1, TNF

Gene list: Obstetric Labor, Premature
